Organism: Saccharomyces cerevisiae
Source: YeastCyc, ConsensusPathDB

Genes (5):
- AAT1 (aspartate transaminase AAT1)
- AAT2 (aspartate transaminase AAT2)
- MDH1 (malate dehydrogenase MDH1)
- MDH2 (malate dehydrogenase MDH2)
- MDH3 (malate dehydrogenase MDH3)

Pathway: aspartate degradation II
